GO term: telomere organization
Species: Bos taurus
Database: Gene Ontology annotations
Description: A process that is carried out at the cellular level which results in the assembly, arrangement of constituent parts, or disassembly of telomeres, terminal regions of a linear chromosome that include the telomeric DNA repeats and associated proteins.
Identifier: GO:0032200
Synonyms: chromosome organization, telomeric; organization of chromosome, telomeric region; telomere organisation
Parent terms: is a chromosome organization
Child terms with annotated genes: telomere maintenance (57); telomere assembly (4)
Aspect: biological process
Evidence codes: IEA electronic annotation

Genes annotated directly (1):
- ZNF524 (zinc finger protein 524): involved in, IEA

Further genes annotated to more specific terms (57):
ACD, ACTL6A, APEX1, ATM, ATR, BLM, BRCA2, CDK2, CTC1, DCLRE1B, DNA2, DSP, EME2, ERCC1, ERCC4, FBXO4, GAR1, HMBOX1, INO80C, LRRC34, MUS81, NBN, NFRKB, NHP2, NSMCE2,
PCNA, PIF1, POT1, PPP1CA, PRKDC, PTGES3, RAD50, RAD51, RAD51C, RAD51D, RECQL4, RIF1, RTEL1, RUVBL1, RUVBL2, SLX1A, SLX4, STN1, TEP1, TERF1, TERF2, TERF2IP, TERT, TFPT, TINF2,
WRAP53, WRN, XRCC3, XRCC5, XRCC6, YY1, ZNF365
